Organism: Macaca mulatta
Source: Gene Ontology annotations
Aspect: molecular function
Evidence codes: IEA electronic annotation

Genes annotated directly (3):
- PKD2L1: enables, IEA
- TMEM63B (transmembrane protein 63B): enables, IEA
- TMEM63C (transmembrane protein 63C): enables, IEA

GO term: osmolarity-sensing monoatomic cation channel activity
Enables the transmembrane transfer of a monoatomic cation by a channel that opens when a change in the osmolarity occurs in the extracellular space of the cell in which the cation channel resides.
Identifier: GO:1990760
Parent terms: is a osmosensor activity; is a monoatomic cation channel activity; is a gated channel activity
